Relations of Homo sapiens TMEM164 in curated interaction databases, through Pathway Commons

TMEM164 interacts with APLNR (IntAct/BioGRID) [PMID 28514442, 33961781]; BSCL2 (BioGRID) [PMID 33961781]; C5AR1 (BioGRID) [PMID 33961781]; EIF2B2 (BioGRID) [PMID 33961781]; GALNT8 (BioGRID) [PMID 33961781]; GCGR (BioGRID) [PMID 33961781]; GLMN (BioGRID) [PMID 33961781]; GPR12 (BioGRID) [PMID 33961781]; GPR17 (BioGRID) [PMID 33961781]; GPR182 (BioGRID) [PMID 33961781]; GPR21 (IntAct/BioGRID) [PMID 28514442, 33961781]; IPPK (BioGRID) [PMID 33961781]; KIF2B (IntAct/BioGRID) [PMID 28514442, 33961781]; LPAR1 (IntAct/BioGRID) [PMID 26186194, 28514442]; LRRC8B (IntAct/BioGRID) [PMID 28514442, 33961781]; MAGEA8 (BioGRID) [PMID 33961781]; MME (BioGRID) [PMID 33961781]; MOV10 (BioGRID) [PMID 22658674]; NRG1 (IntAct/BioGRID) [PMID 26186194, 28514442]; NXF1 (BioGRID) [PMID 22658674]; OPRL1 (BioGRID) [PMID 33961781]; P2RY12 (IntAct/BioGRID) [PMID 26186194, 28514442, 33961781]; RIGI (BioGRID) [PMID 32513696]; SLC15A1 (IntAct/BioGRID) [PMID 28514442]; SLC22A16 (IntAct/BioGRID) [PMID 28514442].
TMEM164 interacts with SLC26A4 (BioGRID) [PMID 33961781]; SLC2A12 (BioGRID) [PMID 33961781]; SLC9A6 (IntAct/BioGRID) [PMID 28514442]; SYP (IntAct/BioGRID) [PMID 28514442]; TACR1 (IntAct/BioGRID) [PMID 28514442, 33961781]; TGOLN2 (BioGRID) [PMID 35696571]; TSPAN15 (BioGRID) [PMID 33961781]; TTYH1 (BioGRID) [PMID 33961781]; UPK1A (IntAct/BioGRID) [PMID 28514442]; VIPR2 (IntAct/BioGRID) [PMID 28514442, 33961781].